# MEL-JUSO

Organism: Homo sapiens
Source: Harmonizome dataset COSMIC Cell Line Gene CNV Profiles
Set type: cell line
Association: gene-cell line associations by copy number variation of gene across cell lines
Measurement: copy number variation by microarray

Human melanoma, established from the primary tumor of a 58-year-old woman with melanoma in 1977. (BRENDA Tissue and Enzyme Source Ontology, BTO_0001588)

High copy number (162):
CDC42EP4, VCF1, MTNAP1, COG1, CPSF4L, SSTR2, ENPP7, TBC1D16, TTYH2, LINC02078, CD300LD, DNAI2, CD300E, MIR4739, CBX8, CBX4, CBX2, GPRC5C, CD300LD-AS1, CD300C, CD300A, CD300LF, GPR142, MGC16275, RPL38,
MIR3615, RAB37, BTBD17, CD300LB, KIF19, GRIN2C, CANT1, FDXR, RBFOX3, SDK2, C1QTNF1-AS1, SLC38A12, LGALS3BP, NHERF1, ENGASE, LINC00469, C1QTNF1, LOC400620, NAT9, KCTD2, SYNGR2, TK1, OTOP3, MIR3678, TNRC6C,
GRB2, FADS6, OTOP2, SOCS3, HID1, METTL23, MIR4316, MIR636, TMC8, TMC6, BIRC5, TMEM235, AFMID, LOC100996291, MGAT5B, TIMP2, SRSF2, CDR2L, DNAH17-AS1, MRPL58, DNAH17, LOC100507351, USH1G, FLJ45079, SLC16A5,
ATP5PD, PGS1, MFSD11, IL40, PRPSAP1, SRP68, CACNG1, ST6GALNAC2, ST6GALNAC1, RNF157, SLC25A19, SUMO2, SNORA38B, ARMC7, SEPTIN9, ZACN, RNF157-AS1, CACNG4, C17orf58, QRICH2, CACNG5, MIR4738, CASKIN2, AANAT, GGA3,
SNORD1C, SEC14L1, SNORD1B, GALK1, H3-3B, NUP85, APOH, JMJD6, SNORD1A, TSEN54, USP36, PITPNC1, PSMD12, CYTH1, JPT1, MRPS7, UBALD2, MXRA7, ITGB4, SNHG16, RHBDF2, MIF4GD, GALR2, SPHK1, NT5C,
UBE2O, LOC100287042, FOXJ1, EXOC7, BPTF, NOL11, PRCD, CYGB, CDK3, EVPL, PRKCA, MYO15B, MRPL38, RECQL5, RGS9, FBF1, ERLN, MIR634, SMIM5, UNC13D, LLGL2, HELZ, TRIM47, WBP2, SAP30BP,
TRIM65, UNK, ACOX1, CEP112, SCARNA16, PPM1D, CHCT1, APPBP2, USP32, BCAS3, TMEM94, AXIN2

Low copy number (3):
- BNC2 (basonuclin zinc finger protein 2)
- CFHR3 (complement factor H related 3)
- CFHR1 (complement factor H related 1)
